Curated Gene Ontology annotations of one organism
Evidence codes: IDA direct assay

rolling circle single-stranded viral DNA replication (biological process, GO:0039684)
- c3 (Replication enhancer): involved in, IDA PMID:16014949

Organism: Tomato yellow leaf curl virus-[Almeria]
